Organism: Bos taurus
Source: Gene Ontology annotations
Aspect: biological process
Evidence codes: IBA biological aspect of ancestor

Shown not to apply (1):
- PM20D2 (peptidase M20 domain containing 2): involved in, IBA

GO term: folic acid catabolic process
The chemical reactions and pathways resulting in the breakdown of folic acid, pteroylglutamic acid.
Identifier: GO:0046657
Synonyms: folate catabolic process; folate catabolism; folic acid breakdown; folic acid catabolism; folic acid degradation; vitamin B9 catabolic process
Parent terms: is a folic acid-containing compound catabolic process; is a water-soluble vitamin catabolic process; is a dicarboxylic acid catabolic process; is a folic acid metabolic process
